Organism: Homo sapiens
Source: ChEA3 tissue library, adipose
Content: genes co-expressed with the factor in samples of this tissue

Co-expressed genes (300):
EPPK1, TRIM41, CACNG2, LIPH, RP11-503N18.5, CAMK2B, PRLHR, PCDHA5, IL5RA, PPARA, SLC17A8, KPNB1, RP11-617J18.1, ONECUT2, KCNJ2, CYP1A2, GCNT4, AMER3, RALYL, PLCE1, FAM110B, PAX1, AC073055.2, CTSLP2, OCLN,
ADH6, EEF1A1P14, ANKS1B, SYT14, NINL, SKIDA1, RUNX3, RP5-994D16.11, TMPRSS3, ASB15, HEPACAM, DLX6, AL513523.1, AL513523.2, CPEB1, MOGAT3, RP11-229P13.2, OSBPL6, NPAS3, TFAP2C, PRRG3, RTEL1P1, RP11-480O10.2, EYA1, XKR6,
AIPL1, GAD2, ZNF570, SLC3A1, GABBR2, FANK1, RP11-350G24.2, GPR22, STX1B, CTD-2369P2.10, TOX4, CCNI2, CA13, LRRC4C, RND2, PITX1, COMMD4, NPFFR1, H4C15, RP11-334E6.2, CCDC144CP, APOBEC3D, SLC35F1, GINS4, KICS2,
ARID3A, CEP41, DNMT3A, BMPR1AP1, CNGB1, AC000367.1, PDZD7, RP11-93O17.2, KIAA1210, RPS2P45, CDH7, RP11-473P24.2, SIM2, PCNX2, RIPPLY3, LRRC69, CREG2, CELF4, HINFP, SYT5, RAD52, PCDHB9, HMGN1P14, YWHAQP5, KXD1,
SRCIN1, CNR2, SHOX, BMPR1B, FAM234B, ZNF414, LLNLF-187D8.1, MED12L, PCDHGA10, RP11-628J14.1, ZDHHC2, PDGFA, NUDT6, TBX5, TEX21P, MARVELD3, CES3, GJD2, RPS3AP46, WDR31, PAK3, SPATA17, SLC38A11, USP49, GRM3,
ZNF578, EGLN3, TLR10, SLITRK5, REX1BD, UBTFL9, ZNF100, CNKSR2, PAX5, TVP23A, COA6, TKFC, CHIC2, TBR1, AMMECR1, RP4-569D19.5, PRRT2, SRSF6, GPR35, ZNF527, CSMD1, ERCC4, ATP1B2, MPZL3, RAD51C,
NT5DC3, HAUS5, ACSL6, COG7, AC073065.3, RP11-583F2.1, ZNF284, P2RX4, LDB3, ANK3, TNFRSF13C, SPATA4, AFMID, ZNF66, B3GNT7, KAT8, CYP4F3, PCDHB1, HNF1B, PDE6B, CARMIL1, BTBD7P1, KAT7, SDC3, ZNF70,
PXMP4, MS4A10, FOXL2NB, SYT12, ZNF678, FGD1, NRXN3, AP000925.2, SENP2, GPR85, SLC15A1, RP11-43P5.1, KBTBD7, MYOG, FAM110D, CHST5, RIC3, GAREM1, U2AF1L4, AC091493.1, CPNE5, ST7L, GDPGP1, FGF18, STRIP2,
MYO9A, PTGIR, CD47, TRIM59, MIR1915HG, MEMO1, ERVMER34-1, TIAL1, NTNG1, ZNF688, NEUROD2, SLC41A2, KSR2, PAX6, BCDIN3D, ZNF268, SHROOM1, PCSK6, GNAZ, CDC42SE1, SLC14A1, ZNF286B, PARD6B, MAEA, KCNMB4,
GPR135, NCALD, PTS, SHISA2, CTD-2062F14.2, PIGX, CENPQ, SLC35E2A, SUZ12P1, SRGAP1, ZC3H4, RPGRIP1, TRIM72, TGIF2, GRIN2A, WDR43, CELF5, RAB12, SUSD6, APBA1, ZNF280B, PIGR, NMD3, RBM23, REEP1,
SNX27, MIXL1, CFAP157, TMEM134, PGBD4, METTL9, TTLL5, GBP1P1, KLLN, ZNF836, TNFSF13B, RP11-38O23.4, MMS22L, MRPS23, MIMS1, RP11-113I24.1, KCNJ3, ELAVL3, WNT3, DPF3, TIMM50, MTTP, HIVEP3, ZBTB20, RSRC1,
DCLRE1C, PPM1N, CYCSP35, ALG14, ACVR2A, FBXO48, SCN3B, FAM76A, KCNJ5, INTS6, TBC1D7, RAP2C, PIAS2, CD226, C16orf54, EMX2, BIRC5, ABHD18, DSTYK, ZSWIM1, Z97634.3, B3GAT2, IFT56, MYO15A, METTL2A

Transcription factor: AHDC1 (AT-hook DNA binding motif containing 1)
